Organism: Gallus gallus
Source: Gene Ontology annotations
Aspect: molecular function
Evidence codes: IBA biological aspect of ancestor; IEA electronic annotation; ISS sequence or structural similarity

Genes annotated directly (1):
- ACSBG2 (acyl-CoA synthetase bubblegum family member 2): enables, IEA; ISS; IBA

Genes annotated directly: enables, IEA; IBA (4):
ACSBG1 ACSL3 SLC27A2 SLC27A6

Genes annotated directly: enables, IEA (7):
- A0A8V1AE78
- ACSL1 (acyl-CoA synthetase long-chain family member 1)
- ACSL4 (acyl-CoA synthetase long chain family member 4)
- ACSL5 (acyl-CoA synthetase long-chain family member 5)
- ACSL6 (acyl-CoA synthetase long-chain family member 6)
- SLC27A1 (solute carrier family 27 member 1)
- SLC27A4 (solute carrier family 27 member 4)

GO term: long-chain fatty acid-CoA ligase activity
Catalysis of the reaction: a long-chain fatty acid + ATP + CoA = a long-chain fatty acyl-CoA + AMP + diphosphate. A long-chain fatty acid has an aliphatic tail containing 13 to 22 carbons.
Identifier: GO:0004467
Synonyms: long-chain acyl-CoA synthetase activity; long-chain-fatty-acid-CoA ligase activity; long-chain-fatty-acyl-CoA synthetase activity
Parent terms: is a fatty acid-CoA ligase activity
Child terms with annotated genes: arachidonate-CoA ligase activity (7); oleoyl-CoA ligase activity (2)
